Organism: Homo sapiens
Source: miEAA, NPInter precursor

microRNAs (1):
hsa-mir-6838

microRNA set: RP11-320M16.1
